# guanyl-nucleotide exchange factor complex

Organism: Bos taurus
Source: Gene Ontology annotations
Aspect: cellular component
Evidence codes: IBA biological aspect of ancestor; IEA electronic annotation

A protein complex that stimulates the exchange of guanyl nucleotides associated with a GTPase.

Genes annotated directly (1):
- SMCR8 (SMCR8-C9orf72 complex subunit): part of, IBA; IEA

Genes annotated directly: part of, IEA (4):
RAP1A DGKI RASGRP3 PDE3B

Further genes annotated to more specific terms (18):
- LAMTOR1 (late endosomal/lysosomal adaptor, MAPK and MTOR activator 1)
- CCZ1 (CCZ1 vacuolar protein trafficking and biogenesis associated)
- LAMTOR2 (late endosomal/lysosomal adaptor, MAPK and MTOR activator 2)
- EIF2B1 (eukaryotic translation initiation factor 2B subunit alpha)
- EIF2B3 (eukaryotic translation initiation factor 2B subunit gamma)
- EIF2B5 (eukaryotic translation initiation factor 2B subunit epsilon)
- RMC1 (regulator of MON1-CCZ1)
- SLC38A9 (solute carrier family 38 member 9)
- LOC132345539 (ragulator complex protein LAMTOR5-like)
- MON1A (MON1 homolog A, secretory trafficking associated)
- RIC1 (RIC1 homolog, RAB6A GEF complex partner 1)
- LAMTOR5 (late endosomal/lysosomal adaptor, MAPK and MTOR activator 5)
- LAMTOR3 (late endosomal/lysosomal adaptor, MAPK and MTOR activator 3)
- EIF2B4 (eukaryotic translation initiation factor 2B subunit delta)
- EIF2B2 (eukaryotic translation initiation factor 2B subunit beta)
- MON1B (MON1 homolog B, secretory trafficking associated)
- LAMTOR4 (late endosomal/lysosomal adaptor, MAPK and MTOR activator 4)
- RGP1 (RGP1 homolog, RAB6A GEF complex partner 1)

Identifier: GO:0032045
Parent terms: is a intracellular protein-containing complex
Child terms with annotated genes: eukaryotic translation initiation factor 2B complex (5); Ric1-Rgp1 guanyl-nucleotide exchange factor complex (2); Mon1-Ccz1 complex (4); Ragulator complex (7)
